mediastinitis
Homo sapiens, Harmonizome dataset DISEASES Text-mining Gene-Disease Association Evidence Scores

Set type: disease
Association: gene-disease associations from automated text-mining of biomedical literature
Measurement: association by text-mining

Genes (45):
CRP, RERE, OR4F29, PPP6R2, TEF, LARGE2, FAM131C, SLC35E2B, PPT1, INS, PATE1, CAND2, ALB, TPRG1L, SPSB1, CYGB, RPIA, CA5B, NOTCH1, OR10R2, GREM2, SLC7A11, F2, NDUFS3, NTSR1,
MARS1, CHRFAM7A, PIGY, CCNE1, SELENOS, SUMF2, ATP12A, ATP4A, OR10T2, FUT2, TES, MB, SLC5A5, VIM, MLX, MPIG6B, PIK3C2A, ALPG, ALPP, ALPL
